Organism: Homo sapiens
Source: KEA3, PIPs library
Content: binding partners predicted by PIPs

Interacting proteins (28):
- FNBP1 (formin binding protein 1)
- JAK2 (Janus kinase 2)
- FGR (FGR proto-oncogene, Src family tyrosine kinase)
- STAT3 (signal transducer and activator of transcription 3)
- SHC3 (SHC adaptor protein 3)
- SLA2 (Src like adaptor 2)
- PDGFRB (platelet derived growth factor receptor beta)
- BMX (BMX non-receptor tyrosine kinase)
- SH2B3 (SH2B adaptor protein 3)
- HCLS1 (hematopoietic cell-specific Lyn substrate 1)
- FYN (FYN proto-oncogene, Src family tyrosine kinase)
- WAS (WASP actin nucleation promoting factor)
- GRB2 (growth factor receptor bound protein 2)
- CTTN (cortactin)
- ARHGAP12 (Rho GTPase activating protein 12)
- ITK (IL2 inducible T cell kinase)
- RIN1 (Ras and Rab interactor 1)
- SHC2 (SHC adaptor protein 2)
- ABL2 (ABL proto-oncogene 2, non-receptor tyrosine kinase)
- WASL (WASP like actin nucleation promoting factor)
- PDPK1 (3-phosphoinositide dependent protein kinase 1)
- PTK2B (protein tyrosine kinase 2 beta)
- RASA1 (RAS p21 protein activator 1)
- SOCS3 (suppressor of cytokine signaling 3)
- WIPF1 (WAS/WASL interacting protein family member 1)
- PTPN6 (protein tyrosine phosphatase non-receptor type 6)
- ARHGAP9 (Rho GTPase activating protein 9)
- MATK (megakaryocyte-associated tyrosine kinase)

Kinase: FRK (fyn related Src family tyrosine kinase)
